# osteogenesis imperfecta type 1

Organism: Xenopus laevis
Source: Alliance of Genome Resources disease annotations
Evidence codes: IEA electronic annotation

An osteogenesis imperfecta that is characterized by bone fragility and blue sclerae and has material basis in dominantly inherited mutations in the COL1A1 gene on chromosome 17q21.33 or the COL1A2 gene on chromosome 7q21.3.

Associated genes (2):
- col1a1.L (collagen, type I, alpha 1 L homeolog): implicated via orthology, IEA based on COL1A1 (Hsa)
- col1a1.S (collagen, type I, alpha 1 S homeolog): implicated via orthology, IEA based on COL1A1 (Hsa)

Identifier: DOID:0110334
Synonyms: OI1; OI type I; osteogenesis imperfecta, COL1A2-related; osteogenesis imperfecta tarda; osteogenesis imperfecta, type 1A; osteogenesis imperfecta type 1, mild
Parent terms: is a autosomal dominant disease; is a osteogenesis imperfecta; is a dentinogenesis imperfecta
